Leukemia_Passioura05_36genes
Homo sapiens, GeneSigDB

Table S1 - Genes up-regulated by N-rasG13R in TF-1 cells

Tissue: Leukemia
Study organism: Human
Platform: Clontech_Atlas_13K
Source paper: PMID 15705876, TableS11

Genes (35):
ITGA5, CTNNB1, LAT, EIF4E, MIF, STAT3, NRAS, FOSL1, STK24, DES, CTSL, NOTCH1, DAP, FCGR2A, CD99, IGFBP2, UBE2A, TFDP1, EIF2B1, MMP11, FGF8, HMGB2, CSNK1G2, CD59, MGST2,
ING1, BLMH, JUNB, PDAP1, ST6GAL1, TOP3A, ATM, HGS, ILK, SHB
